GOBP_NEGATIVE_REGULATION_OF_MYOBLAST_PROLIFERATION
Homo sapiens, MSigDB 2026.2.Hs, GO biological process

negative regulation of myoblast proliferation

Exact source: GO:2000818

Members (8):
MIR499A MIR10A MIR133A1 MSTN MIR204 MIR133B MIR134 MIR1-1
